Set: astigmatism
Species: Homo sapiens
Database: Harmonizome dataset DISEASES Text-mining Gene-Disease Association Evidence Scores
Description: Unequal curvature of the refractive surfaces of the eye. Thus a point source of light cannot be brought to a point focus on the retina but is spread over a more or less diffuse area. This results from the radius of curvature in one plane being longer or shorter than the radius at right angles to it. (Dorland, 27th ed). (Experimental Factor Ontology, EFO_0004222)
Set type: disease
Association: gene-disease associations from automated text-mining of biomedical literature
Measurement: association by text-mining

Genes (141):
IFITM2 DPT GREM2 FLNA DDT DSE MATK DHX9 GHITM DAND5 CACNA1F CTSC CBARP IRX6 LCK IRX3 SUB1 KIF21A OR2B2 CDK11A CMPK1 VSX1 TBC1D7 AK3 VAX2
EARS2 RPGR CORO1A SIM2 ADAMTSL4 STAP2 CAND1 NYX PDGFRA CROCC AKAP5 SYCP3 BAG4 DENND2B HSD17B1 RP2 TIE1 FABP9 PER1 PIN1 POU2F1 MBD5 GALNS PRAMEF20 AK2
GK GRM6 TSPAN12 LAMA3 PRSS21 CCDC27 KCNK6 PHOX2A SPAG7 STIL KRT12 SCX AATF UST FUT2 SPN CHST6 FBXO7 CDKN2A GLIS2 CUTA DCLRE1C KCNN3 TBCE ZEB1
HRK MON1A TGFBI TRPS1 IRX2-DT KRT6A ALK AK1 SIX2 ALDH3A2 FGFR2 BLK ADH5 PPP3R1 FZD4 GABRB3 MS4A2 SRPX2 CYCS ZNF77 MATN3 FMOD KRT15 MRPL49 MAP3K20
NRL PER2 LST1 HTN3 HSPB8 ASPH KLK15 BBS1 GNB1 NOVA2 OCA2 LMX1B CHD7 SNRPN NMT1 MSMB ITGB4 CYP11B1 WIPF2 WNK1 FGFR3 TNC IL4 EIF2AK3 SULT2B1
CILK1 CORT LOXL1 ATRX CYLD EXTL3 TNFRSF18 FN1 OR10K2 MMP11 OR10T2 TYR EXT1 HSPG2 CD59 CD68
